FYPO:0010018
Schizosaccharomyces pombe, PomBase single-locus phenotype annotations

Identifier: FYPO:0010018

Genes whose perturbation gives this phenotype (2):
- clr4 (histone lysine H3-K9 methyltransferase (Suv39) Clr4): clr4-F449Y (amino_acid_mutation, Not assayed or wild type, Chromatin immunoprecipitation experiment) PMID:28682306
- rpb2 (DNA-directed RNA polymerase II subunit Rpb2): rpb2-m203 (amino_acid_mutation, Not assayed or wild type, Chromatin immunoprecipitation experiment) PMID:41316862
